Organism: Homo sapiens
Source: HGNC gene groups

Members (19):
MT1P1, MT1JP, MT1H, MT1M, MT3, MT1DP, MT1L, MT1G, MT4, MT1IP, MT1F, MT1A, MT1B, MT1P3, MT1CP, MT1X, MT1HL1, MT1E, MT2A

Gene group: Metallothioneins (MT)
Metallothionein (MT) is a family of cysteine-rich, low molecular weight (MW ranging from 500 to 14000 Da ) proteins. They are localized to the membrane of the Golgi apparatus. MTs have the capacity to bind both physiological (such as zinc, copper, selenium ) and xenobiotic (such as cadmium, mercury, silver, arsenic ) heavy metals through the thiol group of its cysteine residues, which represents nearly the 30% of its amino acidic residues.
Identifier: HGNC group 638
